Organism: Homo sapiens
Source: miEAA, GO Annotations indirect mature

microRNAs (44):
hsa-miR-103a-3p, hsa-miR-105-5p, hsa-miR-107, hsa-miR-1229-5p, hsa-miR-1249-5p, hsa-miR-181a-2-3p, hsa-miR-181d-3p, hsa-miR-186-3p, hsa-miR-193b-3p, hsa-miR-194-3p, hsa-miR-197-5p, hsa-miR-2113, hsa-miR-26b-5p, hsa-miR-3132, hsa-miR-3665, hsa-miR-3924, hsa-miR-4503, hsa-miR-4510, hsa-miR-4639-3p, hsa-miR-4724-5p, hsa-miR-4736, hsa-miR-4752, hsa-miR-4775, hsa-miR-4779, hsa-miR-4799-5p,
hsa-miR-497-3p, hsa-miR-5010-3p, hsa-miR-590-3p, hsa-miR-6127, hsa-miR-6129, hsa-miR-6130, hsa-miR-6133, hsa-miR-6512-3p, hsa-miR-6720-5p, hsa-miR-675-3p, hsa-miR-6777-3p, hsa-miR-6792-5p, hsa-miR-6797-5p, hsa-miR-6820-5p, hsa-miR-6833-5p, hsa-miR-6849-3p, hsa-miR-6888-5p, hsa-miR-766-3p, hsa-miR-7853-5p

microRNA set: DNA synthesis involved in mitotic DNA replication (GO:1904860)
